Organism: Mus musculus
Source: singleCellBase
Tissue: Embryos

Markers, PMID 30787436 (3):
- Dppa3 (developmental pluripotency-associated 3)
- Ifitm3 (interferon induced transmembrane protein 3)
- Dnd1 (DND microRNA-mediated repression inhibitor 1)

Cell type: Pgc, Embryos
Papers: A single-cell molecular map of Mouse gastrulation and early organogenesis
